# response to selenium ion

Organism: Canis lupus familiaris
Source: Gene Ontology annotations
Aspect: biological process
Evidence codes: IBA biological aspect of ancestor; IEA electronic annotation

Any process that results in a change in state or activity of a cell or an organism (in terms of movement, secretion, enzyme production, gene expression, etc.) as a result of a stimulus from selenium ion.

Genes annotated directly (1):
- GPX1 (glutathione peroxidase 1): involved in, IBA; IEA

Identifier: GO:0010269
Parent terms: is a response to chemical
